Organism: Homo sapiens
Source: KEA3, PhosphoNetworks.rawKSI library
Content: substrates found on protein microarrays (PhosphoNetworks)

Substrates (57):
- ASAP3 (ArfGAP with SH3 domain, ankyrin repeat and PH domain 3)
- ATOH1 (atonal bHLH transcription factor 1)
- BFAR (bifunctional apoptosis regulator)
- CAMKK1 (calcium/calmodulin dependent protein kinase kinase 1)
- CCM2 (CCM2 scaffold protein)
- CHEK1 (checkpoint kinase 1)
- CHEK2 (checkpoint kinase 2)
- CSRP3 (cysteine and glycine rich protein 3)
- CTIF (cap binding complex dependent translation initiation factor)
- CXXC1 (CXXC finger protein 1)
- DAZAP1 (DAZ associated protein 1)
- DDX10 (DEAD-box helicase 10)
- EIF2AK2 (eukaryotic translation initiation factor 2 alpha kinase 2)
- FEV (FEV transcription factor, ETS family member)
- FGR (FGR proto-oncogene, Src family tyrosine kinase)
- GRK5 (G protein-coupled receptor kinase 5)
- GTF3C2 (general transcription factor IIIC subunit 2)
- H1-0 (H1.0 linker histone)
- HCFC2 (host cell factor C2)
- HSFX1 (heat shock transcription factor family, X-linked 1)
- HSFY1 (heat shock transcription factor Y-linked 1)
- KLHL36 (kelch like family member 36)
- MAGEA12 (MAGE family member A12)
- MDFI (MyoD family inhibitor)
- MDM4 (MDM4 regulator of p53)
- MIS18BP1 (MIS18 binding protein 1)
- MLX (MAX dimerization protein MLX)
- MTA1 (metastasis associated 1)
- NCBP2 (nuclear cap binding protein subunit 2)
- NFATC4 (nuclear factor of activated T cells 4)
- NOL7 (nucleolar protein 7)
- NUP133 (nucleoporin 133)
- NUP62 (nucleoporin 62)
- ORC1 (origin recognition complex subunit 1)
- OTUD7B (OTU deubiquitinase 7B)
- PBX2 (PBX homeobox 2)
- PDS5A (PDS5 cohesin associated factor A)
- PHB2 (prohibitin 2)
- POLR2D (RNA polymerase II subunit D)
- PRDM1 (PR/SET domain 1)
- PRKACA (protein kinase cAMP-activated catalytic subunit alpha)
- PTBP1 (polypyrimidine tract binding protein 1)
- RIPK3 (receptor interacting serine/threonine kinase 3)
- RPA1 (replication protein A1)
- RPS6KA2 (ribosomal protein S6 kinase A2)
- SOX10 (SRY-box transcription factor 10)
- SOX30 (SRY-box transcription factor 30)
- TEAD1 (TEA domain transcription factor 1)
- TTF2 (transcription termination factor 2)
- VAMP4 (vesicle associated membrane protein 4)
- WWP1 (WW domain containing E3 ubiquitin protein ligase 1)
- ZBED1 (zinc finger BED-type containing 1)
- ZCCHC8 (zinc finger CCHC-type containing 8)
- ZIC4 (Zic family zinc finger 4)
- ZNF606 (zinc finger protein 606)
- ZSCAN18 (zinc finger and SCAN domain containing 18)
- ZYX (zyxin)

Kinase: DCLK2 (doublecortin like kinase 2)
